# elongated nucleus during G0

Organism: Schizosaccharomyces pombe
Source: PomBase single-locus phenotype annotations

A cell phenotype observed during G0 phase in which the nucleus is longer than normal.

Genes whose perturbation gives this phenotype (2):
- aut12 (autophagy associated protein Aut12): mon1delta (deletion, microscopy) PMID:30116786
- nem1 (Nem1-Spo7 phosphatase complex catalytic subunit Nem1): nem1delta (deletion, microscopy) PMID:30116786

Identifier: FYPO:0006664
Synonyms: elongated nuclei during G0; elongated nucleus during cell quiescence; elongated nucleus during quiescence; long nucleus during G0
Parent terms: is a elongated nucleus; is a abnormal nuclear morphology during G0
